Transcription factor: NME2 (NME/NM23 nucleoside diphosphate kinase 2)
Organism: Homo sapiens
Source: ChEA3 tissue library, heart
Content: genes co-expressed with the factor in samples of this tissue

Co-expressed genes (300):
EIF6, BET1L, CERS2, HGS, TMEM256-PLSCR3, SHISA5, HDAC3, GRAMD1A, DGUOK, MPDU1, ZNF598, RNF26, SLC4A2, PDCD6, KTI12, CARHSP1, AMPD2, MTX1, SLC25A39, MAZ, CAPN5, RRP7A, RUSC1, MMP24OS, KCTD11,
CCDC86, MYG1, MED27, AP1B1, ACBD6, EIF4E2, LMF1, EMC9, EOLA2, RP11-423H2.1, NOB1, CFAP410, DPP3, ANKRD13C-DT, OS9, TRMT1, WHR1, ATG101, CENPBD2P, UBE2L3, RAB43, ESS2, UNC45A, MRGBP, PHKG2,
POFUT1, GFER, MAP2K1, CDK2AP1, FADD, MSTO1, TRIM39, DLG4, GLIS2, RNF126, LZTS2, RECQL4, FUCA2, AMMECR1L, FAM86C1P, SH3BP1, PCBP1, BACC1, ARHGEF5, ZNF341, MED8, MAPK8IP1, FAM53C, CHCHD5, PPP1R35,
ZNF205, WDR77, RPP38, UFC1, POMT1, PPP1R14B, HEXA, SELENON, NSFL1C, GPAA1, EXOSC4, DLGAP4, CHMP6, PRMT5, NUBP2, SLC50A1, CNPY3, AARSD1, OGFOD2, FAM86JP, ARHGDIA, POLD4, TMEM44, ZBTB45, RNF185,
FAM86B3P, TMEM42, PTPN9, RPS10, ODF2, SLX1A, TUBA1C, KCTD13, GUSB, LRP8, EEF2KMT, BRD3OS, POLR1E, NOP14, PPIE, TMEM256, MED18, CLCN7, CCDC74A, NME1-NME2, ALKBH6, PSMB3, MORC2, MON1B, CACFD1,
RCN1, GPN1, MGAT2, MTA1, FBXL19, RCN1P2, BAHD1, ZSWIM9, TMEM184B, PRRT3, MEAK7, FN3KRP, IMPDH1, NUDT14, ZFTA, ORAI3, ZSWIM8, RPS18P9, MRGPRF, NME1, POLR1H, NUTF2, SORBS3, ADRM1, EEF1D,
MNT, TOMM40, IGFBP7, SUV39H1, CTNS, ERMAP, ZC3HC1, NPIPB15, RITA1, SURF6, SMURF1, DUS2, GALNT2, RFX5, CYSRT1, RPL32P29, E4F1, ISY1-RAB43, LSM1, MRPS2, TCIRG1, STX6, JMJD8, CENPBD1P, ATXN7L3,
WDR81, RAB1B, U47924.6, LARP6, ATP13A2, AC012314.1, AC012314.2, AC012314.3, AC012314.4, AC012314.5, AC012314.6, ZDHHC4, PHB1, TTC4, UPK1A, ZSCAN32, ANXA4, RNF166, UNC119B, SACK1G, CARD11, BEST4, CTC-281F24.5, GNPNAT1, APOBEC3B,
L3HYPDH, RELT, NBPF3, FAM86DP, CTDNEP1, NBDY, PYM1, RPL7L1, MICB, TMEM254, L3MBTL2, FOXC2, SKIC8, GABARAP, NAA60, MRPS6, MRPL9, CDK3, NCBP2, EIF2B2, TMEM102, KIAA1191, EXO5, SEC22B, TMEM128,
ARL2BP, CHSY3, PSMD7, INCA1, ELOA, GNPTG, ZNF526, ST6GALNAC6, THTPA, RP11-465B22.3, ATP6V1F, EBPL, FAM86EP, P3H3, RP13-608F4.5, FNDC10, HAUS5, CTA-963H5.5, RBFA, ZNF593, TEN1-CDK3, TMEM191A, RPL13, MMP25, TMEM35B,
ZNF316, GNB5, ZFP41, RPL13P12, DPH3, FAM86B1, RIN1, PABPC4, ILK, ZNRF1, SLC25A1, CCDC157, PCED1B, ABHD16A, NLGN2, NUS1, PLEKHO1, BCL7C, NTF3, OVCA2, RIMS4, CROCC, ZNF174, DBH, PLCH2,
ZNHIT2, BCR, ZNF786, RPS15, MST1P2, KDM8, SERGEF, AC023908.1, SIL1, UCHL3, ENHO, GTF3C2, ASMTL, DUX4L50, ESPN, THAP3, PA2G4, ARMC5, CDC123, HSPA14, AL589743.1, TMED7-TICAM2, SLC37A4, FOXS1, DAGLA
